microRNA set: tRNA N1-guanine methylation (GO:0002939)
Species: Homo sapiens
Database: miEAA, GO Annotations indirect mature

microRNAs (96):
hsa-miR-103a-2-5p, hsa-miR-1281, hsa-miR-1286, hsa-miR-1304-3p, hsa-miR-1307-3p, hsa-miR-1324, hsa-miR-149-5p, hsa-miR-153-5p, hsa-miR-203a-3p, hsa-miR-205-3p, hsa-miR-20a-3p, hsa-miR-222-3p, hsa-miR-299-3p, hsa-miR-3064-5p, hsa-miR-3123, hsa-miR-3154, hsa-miR-3161, hsa-miR-3163, hsa-miR-3166, hsa-miR-3187-3p, hsa-miR-340-5p, hsa-miR-3622b-5p, hsa-miR-3646, hsa-miR-3713, hsa-miR-375-3p,
hsa-miR-3925-5p, hsa-miR-3960, hsa-miR-4265, hsa-miR-4267, hsa-miR-4269, hsa-miR-4284, hsa-miR-4296, hsa-miR-4314, hsa-miR-4322, hsa-miR-4435, hsa-miR-4436a, hsa-miR-4467, hsa-miR-4477a, hsa-miR-4514, hsa-miR-4638-5p, hsa-miR-4642, hsa-miR-4667-5p, hsa-miR-4671-5p, hsa-miR-4686, hsa-miR-4692, hsa-miR-4700-5p, hsa-miR-4701-5p, hsa-miR-4716-5p, hsa-miR-4720-5p, hsa-miR-4732-3p,
hsa-miR-4742-5p, hsa-miR-4764-5p, hsa-miR-4772-3p, hsa-miR-4781-3p, hsa-miR-4794, hsa-miR-4799-3p, hsa-miR-5000-3p, hsa-miR-5007-5p, hsa-miR-5197-5p, hsa-miR-544a, hsa-miR-548a-3p, hsa-miR-548ar-3p, hsa-miR-548az-3p, hsa-miR-548e-3p, hsa-miR-548f-3p, hsa-miR-548g-3p, hsa-miR-548s, hsa-miR-5582-3p, hsa-miR-5586-5p, hsa-miR-5588-5p, hsa-miR-587, hsa-miR-588, hsa-miR-599, hsa-miR-637, hsa-miR-6504-5p,
hsa-miR-664a-5p, hsa-miR-6715b-5p, hsa-miR-6721-5p, hsa-miR-6741-3p, hsa-miR-6770-3p, hsa-miR-6770-5p, hsa-miR-6778-3p, hsa-miR-6808-5p, hsa-miR-6822-3p, hsa-miR-6828-5p, hsa-miR-6832-5p, hsa-miR-6890-3p, hsa-miR-6893-5p, hsa-miR-7155-5p, hsa-miR-760, hsa-miR-8057, hsa-miR-8072, hsa-miR-8089, hsa-miR-873-5p, hsa-miR-936, hsa-miR-940
